Set: intracellular membrane-bounded organelle (part 2 of 3)
Species: Homo sapiens
Database: Harmonizome dataset COMPARTMENTS Curated Protein Localization Evidence Scores
Description: Organized structure of distinctive morphology and function, bounded by a single or double lipid bilayer membrane and occurring within the cell. Includes the nucleus, mitochondria, plastids, vacuoles, and vesicles. Excludes the plasma membrane. (Gene Ontology, GO_0043231)
Set type: cellular component
Association: protein-cellular component associations by integrating evidence from manual literature curation
Measurement: association by literature curation

Genes, continued:
KIF20B, MKI67, GNAT1, GNAT2, ADRM1, ATF4, ATF7, ATF6, ATF1, ATF2, PLPP3, BUB1B, PPWD1, KIAA0319, B3GALT4, B3GALT5, B3GALT6, MDFIC, STK4, MIA2, SENP3, SENP2, SENP1, BHLHE40, RPL23A,
HASPIN, PPT2, WRNIP1, PARM1, HERPUD1, TRA2A, TRA2B, BAAT, SLC25A20, SFTPD, DNTTIP1, CD2BP2, ARSG, KNSTRN, NFKBIL1, PPP1R8, FGFR4, SAV1, FGFR2, FGFR3, FGFR1, AP2S1, NAA15, NAA10, UBE2N,
UBE2C, UBE2S, UBE2T, LIPT1, NDUFA6, NDUFA7, COXFA4, NDUFA5, NDUFA2, NDUFA3, NDUFA1, NDUFA8, NDUFA9, BIRC7, BIRC6, BIRC5, BIRC3, EIF6, STRA8, HIBADH, SYCE2, SLC26A11, C9orf72, FMN2, H2BC5,
H2BC6, H2BC7, H2BC8, H2BC1, H2BC3, H2BC4, H2BC13, H2BC14, H2BC15, H2BC17, H2BC9, H2BC10, H2BC11, H2BC12, TNFAIP1, TNFAIP3, RNPC3, DTX3L, SDCBP, NXT2, CSE1L, DNASE2, RFTN1, GFI1, SGK3,
MITD1, HINFP, GPLD1, H3C13, H3C14, H3C15, SLC39A2, SLC39A4, SLC39A7, PSIP1, RET, SCAF8, TMEM63A, RBM5, RBM4, CAT, COA1, COA3, ARSL, ARSA, ARSB, HEXA, HEXB, RBMX, ALYREF,
ZNF232, TRAM1, MTERF3, MTERF1, MTERF4, VAMP1, VAMP3, VAMP2, VAMP7, VAMP8, VRK1, VRK2, SEC13, JMJD7-PLA2G4B, CEP19, FBXO3, FBXO5, FBXO7, MYEF2, RITA1, CCDC85B, CORO1A, FLI1, SIRT3, SIRT2,
SIRT1, SIRT7, SIRT6, SIRT5, SIRT4, FSD1, KDM6A, PSENEN, NAGS, NAGA, CARTPT, PGAP3, OFD1, SNAP25, SNAP23, LITAF, CCT4, SWI5, CROT, CIITA, ASPH, LDLRAP1, CTNNB1, ATN1, TNIP1,
MAN1B1, LBR, ATP1B4, ACIN1, SNX3, SNX2, SNX1, SNX6, SNX5, SNX4, SNX8, DLAT, FABP4, GABRA2, SEC61B, SELENOW, EP300, NEU4, NEU1, OPRL1, MED11, MED12, MED13, MED14, MED15,
MED16, MED17, MED18, HMGA1, SLC30A9, SLC30A5, SLC30A6, SLC30A2, HLA-DPB1, EIF5A, APTX, SH3BGRL3, COPRS, OLFM4, RAF1, DRAM1, DRAM2, APEX1, KMT2B, KMT2A, KMT2E, ZNF711, ZNF713, ASB10, LRPPRC,
NSMF, NNT, MACF1, HEXIM1, GCSH, PML, MSC, AQR, NCBP1, NCBP2, ZNF45, FKTN, DNALI1, AP3D1, NOL9, NOL8, NOL3, CDC45, CDC40, YLPM1, TYRP1, ESX1, HSD3B7, HSD3B1, HSD3B2,
NUDT9, DLD, NUDT1, NUDT6, MEF2C, MEF2A, MEF2D, EPHX2, RPLP0, CFAP20, KTN1, CACNA1A, SYCP3, SLC15A3, CDY1B, SLBP, HIF1A, ABCF1, PAX5, PAX4, PAX7, PAX6, PAX1, PAX3, PAX2,
PAX9, PAX8, LRCH4, KCNJ6, PEX19, PEX10, PEX13, PEX14, PEX16, NME1-NME2, TMEM198, OGG1, CALN1, FASTKD4, RNF43, MTTP, AIFM2, UCP1, NCOR2, NCOR1, TEF, RAP2B, RAP2A, HADHB, HADHA,
ALS2, LRRC59, AP1M2, AP1M1, TKTL1, MT-ATP8, LMO4, PSMC1, PSMC4, PSMC5, PSMC6, MARCHF5, MARCHF4, MARCHF6, MARCHF1, MARCHF3, MARCHF2, FOXI1, TMEM175, MARCHF9, MARCHF8, CLSTN2, TMEM100, CDKN2B, WT1,
EDEM2, HCCS, UBP1, RIPOR2, SKOR2, SKOR1, PHB2, SPIDR, LUC7L3, EHHADH, NME4, NME6, NME1, NME2, ZNF37A, MATR3, ATG14, THRAP3, COLGALT1, RCHY1, CPT1A, MCM6, MCM5, MCM4, MCM2,
DUSP16, DUSP10, DUSP12, SQSTM1, EPC1, BCS1L, TMF1, VDR, EP400, SART1, APLF, SLC25A42, PDZD7, SGPP2, WTAP, ATP8A2, ATP8A1, CYP4A11, MED7, UMOD, RNF169, RNF168, ZBTB40, ZBTB42, ZBTB48,
TREX1, P4HA2, P4HA1, FDXR, MRPL51, NF2, ATXN7, ATXN2, ATXN1, STRIP1, MICALL1, CRISP3, SYNJ2BP, NHEJ1, SCARB2, SCARB1, RNPS1, SNRPA1, USF2, USF1, CCNB1, VPS18, VPS11, TPD52, QPCTL,
TCF7L1, TCF7L2, ATP9B, MFF, DDO, TCHP, ERN1, PCBD1, MDH2, TERT, EMC10, CASP7, CASP4, CASP2, CASP3, AKT1, AKT2, PKD1L1, HYAL3, HYAL2, HYAL1, PNMA1, SRP19, NCF4, UNC13D,
DEGS1, BLZF1, ZFY, SMARCD3, SMARCD2, SMARCD1, TNKS, SOX18, SOX10, SOX11, SOX15, SOX17, DMAP1, PDLIM2, MCCC2, FTO, TNK2, ZDHHC7, HES7, MITF, RPTOR, SLC25A3, RTN4, RTN2, RTN3,
BACE1, BACE2, SLU7, IER3, PKP3, PKP2, PKP1, TMT1A, WFS1, DGAT2L6, RAMAC, ATXN7L3, RAB18, RAB10, RAB13, RAB14, RAB17, RAB1A, TNNI2, SUZ12, LMAN2L, LSM1, LSM2, SLC35G1, MYRF,
FOXA1, FOXA2, PCLAF, TP53RK, RAX, SON, GAA, SUV39H1, SCO2, SCOC, AP4S1, ATG9A, IFT74, OSBP, EHD4, EHD3, EHD2, EHD1, SNX9, GLUD1, ISG20, UGT1A6, UGT1A1, PDIA6, PDIA5,
PDIA4, PDIA3, CD164, RIDA, CRBN, MUC1, TSG101, DNASE1L3, ATE1, CXXC1, MAGEA2, MAGEA1, FIP1L1, DIPK2A, THAP5, THAP7, SYBU, TRIM11, TRIM13, TRIM16, DDX41, PGAM5, UQCRFS1, DDX42, BTK,
DPAGT1, ATXN2L, TXNDC5, HMGCL, PRMT1, PRMT6, PRMT7, PRMT5, HMGCR, PPARGC1A, PPARGC1B, UMPS, NANOS3, NANOS2, CYP2E1, RBPJ, NUP50, GCDH, PRICKLE1, PRICKLE4, PCYOX1, SLC16A11, SLC16A13, SPINK5, DMGDH,
CYP2A13, CYTIP, NEK11, MNT, ANKRD27, ANKRD23, TRIM33, ADA, ADK, PPIL1, VIPAS39, AKR1C3, JUNB, JUND, H2AC17, H2AC16, H2AC13, H2AC12, H2AC15, H2AC14, H2AC8, H2AC7, H2AC11, H2AC1, H2AC6,
H2AC4, SPMIP6, MOCS1, CD1D, CD1E, CD1B, CD1C, CD1A, CELF6, CELF3, CELF2, CELF1, PPARG, PPARD, PPARA, ENPEP, DDB1, PLCG1, H4C15, H4C14, FUCA1, IKBKB, IKBKE, GNL2, DYRK1A,
DYRK1B, SMARCAL1, MTDH, EXO1, EXO5, LRRTM1, AGMAT, EPAS1, H1-10, H1-0, FIGNL1, CHAMP1, STING1, PNPT1, ALKBH4, ASF1A, LMAN1, LMAN2, PRPF31, ZNF207, ZNF202, IDH2, IDH1, PASK, XAF1,
BABAM2, DNER, SIK1, RAB9A, RAB9B, IFITM3, CUTC, ATP11C, ATP11B, ATP11A, A4GALT, TRMT61B, ZFYVE9, ZFYVE1, CCDC88A, CTR9, MRPL41, MRPL45, TSPOAP1, SLC26A7, TRIP4, HTT, ELL, SACK1G, NPM1,
NEK1, ESS2, AP5S1, BNIPL, BNIP1, BNIP2, BNIP3, NAB1, AKAP13, TP73, GLS2, EGFR, WDR82, WDR83, IMPDH2, AJUBA, E4F1, USP28, USP26, CDH1, TERF2IP, ESRRG, ECSIT, SUPT6H, RACGAP1,
NUAK1, KEAP1, SMN2, POLA2, POLA1, SMN1, CCNB1IP1, MAP3K7CL, IMMT, SLC6A4, PATZ1, MED29, MED21, MED20, MED22, MED24, MED27, SEPTIN5, SEPTIN4, SEPTIN7, SEPTIN2, TRIAP1, PARP9, TOM1L1, PARP2,
PARP3, ALDH4A1, HMGXB4, BAHD1, MYL11, YES1, ECT2, ZCCHC8, ARID3B, NECAB3, SARAF, KDELR2, KDELR3, KDELR1, MUTYH, FNBP1, YTHDC1, TRPS1, GRHL1, GRHL2, GRHL3, NR3C2, NR3C1, MYO7A, NAA60,
NAPSA, WIPI1, CSRP1, CSRP2, ATP6V1D, ATP6V1F, ATP6V1A, DTL, ATP6V1H, RBM11, RBM15, RBM14, RBM19, MVP, SUCLA2, ZNF19, ZNF16, ZNF10, ZNF12, NFE2L2, H2BW2, P3H1, STK17B, STK17A, CYB5R4,
CYB5R3, RBBP6, MMS22L, SOX8, SOX9, SOX2, SOX3, BBC3, SOX1, SOX6, SOX4, TGOLN2, CYP11B2, CYP11B1, STAU2, OSBPL1A, CRTC1, CRTC3, CRTC2, SDHAF1, SDHAF2, NCALD, SMARCAD1, NPHP3, BTAF1,
GTF2IRD2B, SPANXB1, SLC2A4RG, ABCC4, DNAAF4, GOLGA2, GOLGA3, GOLGA4, GOLGA5, ENPP7, ENPP1, MRPL58, TRAP1, ZNF281, RFXAP, RAD23B, RAD23A, RCOR1, TIMM23, CRYAB, STRA13, ELF1, ELF3, ELF2, ELF4,
ZRSR2, SLFN11, CFL1, DNM1L, SERPINH1, RNF14, RNF11, RNF13, CAMK4, HMGCLL1, HLCS, COX4I2, COX4I1, ODAD1, IPO13, FRG1, MCM10, SIX1, UQCRC2, UQCRC1, KHDRBS1, FLT3, BOP1, KDM3A, IFT140,
FOXL2, FOXL1, FAM32A, MYBL1, MYBL2, TUFM, MBNL1, MBNL2, MYCBP, LYRM4, HABP4, NDRG1, SRSF5, SRSF6, SRSF1, SRSF2, CISD2, ZNF580, TIPARP, ZNF589, H2AC18, H2AC19, SRC, SRI, SF3B3,
SRY, EIF2AK3, EIF2AK2, LORICRIN, TIMM17B, TIMM17A, PIGA, PIGB, PIGC, PIGG, PIGH, PIGK, PIGS, PIGT, PIGU, PIGV, PIGY, PIGZ, ELAC1, NTRK1, SAP18, NKRF, PTOV1, NHP2, TPRKB,
HNF4A, AKAP17A, ELOA3P, CRY1, WEE1, AKAP4, AKAP6, AKAP8, AKAP9, OVGP1, CETN2, LTC4S, DNAJC5, DNAJC7, DNAJC2, RNF152, MECP2, CDK5RAP2, BAX, BAD, PMPCA, GZF1, ATP6V1B2, NUCLEOLIN, GUK1,
ATP5MG, NCSTN, ATM, ATR, SYCP2, TAOK2, SLC67A1, NSMCE2, SERGEF, UCP2, ZNF91, TBX21, ERBB2, ERBB4, SELENOS, CDC16, AHNAK, DPF2, VPS41, TAS2R30, VPS4B, GMEB2, GMEB1, RRP36, KLF13,
KLF12, KLF11, KLF15, KLK1, NDUFS1, NDUFS2, NDUFS3, NDUFS4, NDUFS5, NDUFS6, NDUFS7, NDUFS8, ZRANB1, ZRANB3, ATP9A, MICAL2, MICAL3, CLTA, CLTC, CLTB, FLG, MALSU1, PITPNM1, NKX3-1, DNMT3B,
DNMT3A, DNMT3L, SNRPN, SNRPB, SNRPC, SNRPA, SNRPF, SNRPG, SNRPE, ZDHHC17, ESPL1, ZNF174, ZNF175, DDX47, PTEN, ELAVL1, DNAI1, DNAI2, HINT1, PTTG1, ATP13A2, PLEKHO1, E2F6, E2F5, E2F4,
E2F3, E2F2, E2F1, PYCR1, CTBS, LIPA, RILP, U2AF1, U2AF2, RMC1, COX7A1, COX7A2, TBP, SLX4, ZNF438, RTCB, RTCA, ICA1, AP1B1, TXLNG, FAM170A, GTF3C3, GTF3C2, ACOT8, ACOT7,
ACOT4, RBBP7, RBBP5, RBBP4, RAB43, MIER1, TENT4A, TENT4B, PPP2R5D, PPP2R5A, PPP2R5C, H2AB1, FOXD4, FOXD2, SLC35D1, MLLT1, MLLT3, IL15RA, CDX1, CDX2, NKX2-1, OAS1, OAS3, OAS2, OASL,
UBAP1, CDC7, TMEM97, PEX1, PEX3, PEX2, PEX5, PEX7, PEX6, GNAI3, GNAI1, POMP, POMC, ACHE, RPS13, RPS10, RPS15, RPS14, RPS19, RHOXF1, RRAGD, RRAGA, RRAGC, RRAGB, GGT2P,
MYO18A, PTPRE, DMPK, IFIT3, IFIT2, MAP1LC3A, MAP1LC3B, BRCC3, CENPS, WDR35, WDR33, EIF4A3, TLE3, TLE2, TLE4, TFPT, FAAP20, APC2, CRAT, LRWD1, MBD5, MBD4, MBD1, MBD3, MBD2,
REXO2, REXO4, SLC25A19, SLC25A17, SLC25A15, SLC25A13, SLC25A12, SLC25A11, SLC25A10, STAR, COX6B2, RAB11A, FIG4, RAB11B, IRF2, IRF1, IRF7, IRF5, IRF4, SNX27, PANX1, ZBTB16, ZBTB14, ZBTB18, DDX19B,
TRIM68, TRIM69, UNG, TRIM66, NRF1, SERTAD2, SERTAD3, ARAP1, BID, DHCR24, RAB15, LCA5, PARK7, PRKN, DMTF1, GUSB, KIN, TNFRSF1A, FOSL1, FOSL2, NDUFA10, CLEC3B, VSX2, MAD2L1BP, IDH3A,
INO80E, INO80B, INO80C, ERBIN, CYP2F1, VIM, AP2M1, PDE9A, TAF6L, DAO, BICD2, BICD1, BBS9, BBS1, BBS2, BBS4, BBS7, AGA, SLC50A1, CLDN8, PPP4C, MEG3, PIK3C3, MAX, ERI1,
MAK, MAL, UTP20, NPHP1, ARF3, ARF1, ARF6, ARF4, RAB11FIP3, RAB11FIP2, RAB11FIP1, RAB11FIP5, RAB11FIP4, PEX12, AASS, CLIP3, CLIP1, FPGT, FPGS, VMA21, TBL1X, FAR1, PAK6, PAK5, PAK2,
KCNG3, NUBPL, SUB1, ARID2, GLYCTK, WASHC2C, CLGN, SMARCA1, SMARCA2, SMARCA4, SMARCA5, FYN, CUL7, CUL3, MMGT1, SP140, ANXA11, MRPL3, MRPL9, CYB561A3, CERT1, RPS6KC1, MAPKAP1, DEDD2, SLF2,
DOLK, CIAPIN1, HSP90AB1, PTP4A1, PTP4A2, PA2G4, NR1I3, GRB2, UQCC2, HOXC9, HOXC8, HOXC5, HOXC4, HOXC6, POLR2E, POLR2D, POLR2G, POLR2F, POLR2A, POLR2C, POLR2B, POLR2L, POLR2I, POLR2H, POLR2K,
POLR2J, VBP1, TMEM237, MSX1, MSX2, SIN3A, WASHC1, SUMO1, SUMO2, TOR3A, CYP3A7, CYP3A4, ZIC1, ING4, ING5, RNF40, ING1, ING2, ING3, SGK1, VASH1, ACP5, ACP6, ACP2, GLA,
FSBP, GLS, TMEM11, TMEM18, NT5C3A, AMPH, ZNF639, ACP3, UGT2B28, HLA-DRA, PRSS16, AIFM1, MIR1244-1, MTMR2, VAT1, DEPDC1, DEPDC5, SCYL2, SCYL3, SCYL1, STXBP1, STXBP3, STXBP2, S1PR1, ENY2,
ICE2, ICE1, CDK1, CDK2, CDK4, CDK5, CDK6, CDK7, CDK8, CDK9, RERE, RERG, SUPT3H, PRKCI, PRKCA, PRKCB, PRKCD, PRKCZ, RER1, MUL1, PHLPP2, PPIL2, PPIL3, SETDB1, SETDB2,
TOMM34, RPL11, GPATCH1, B4GALT6, KAT14, TOP3A, RABEP1, MORF4L2, RABEPK, TBL1XR1, DTX1, RB1CC1, NSF, DMC1, CENPC, CENPA, PI4K2A, NHLRC1, BRSK2, BRSK1, TLR3, TLR7, NUP205, UBXN8, TFE3,
PLEKHA1, TFEB, ECI2, ECI1, RTF1, JAZF1, SYVN1, DGUOK, ANLN, BCL10, POGLUT1, CYP11A1, SPRTN, GZMA, GZMB, PPP2R1A, FANCF, LEF1, NAA38, ATAD2B, DYM, NDUFC1, NDUFC2, BMI1, DMXL2,
HSPB6, ADAR, SF3A1, SF3A2, SF3A3, SNCA, RANBP9, RANBP1, RANBP2, TMEM9, ARNT, UIMC1, FKRP, HDGFL3, SSNA1, CAPRIN2, CCNT1, CCNT2, CREBZF, RUNX2, RUNX3, RUNX1, SLC9A6, SLC9A7, SLC9A9,
PLCB1, ESR2, ESR1, EARS2, TBX3, TBX5, CFAP45, HNRNPA2B1, CCS, OAT, COG8, COG3, COG2, COG1, CHTOP, COG7, COG6, COG5, COG4, CFTR, PCBP3, PCBP1, COP1, RFWD3, MNAT1,
SEMA3B, ZNF256, SART3, AR, CREB3L3, CREB3L1, CREB3L4, PLPP7, NDUFAB1, IWS1, ATF7IP2, FAAP24, TIMM10, RNF25, RNF20, TOM1, MYOC, TAF8, MYOG, MYOF, CNOT8, CNOT2, CNOT1, CNOT7, RNMT,
DDX11L8, YARS2, MYO6, EAPP, EGF, SLC11A2, STK26, STK24, MYT1, SPDYA, TCF25, NELFCD, TCF20, ATP5PB, GABARAPL1, GABARAPL2, KDM4A, MTSS1, TOPBP1, FURIN, NUP42, MIS18BP1, CLSTN3, TIMM21, CCR5,
S100P, S100B, GSR, DHCR7, GSC, CASP14, XRN2, PABPC1, PABPC4, GOLPH3, CTNNBL1, IDS, NFATC3, IDE, SORL1, POLD1, POLD2, POLD3, DLC1, ID4, ID3, ID1, GLI2, GLI3, GLI1,
ORC6, ORC4, ORC5, ORC2, ORC3, ORC1, GSTK1, NR0B2, NR0B1, C2CD2, C2CD5, KIAA0586, BARX2, CABYR, RGS20, ALKBH5, CYB5A, VPS54, PCK2, ESRP2, MRPL36, MRPL37, MRPL34, MRPL35, MRPL32,
MRPL33, THOC3, THOC2, THOC1, THOC7, THOC6, THOC5, RNF103, RECQL5, RECQL4, LRRC3, POR, ST3GAL3, ST3GAL1, ST3GAL5, ST3GAL4, BCKDHB, BCKDHA, RBM4B, RBM45, PPM1E, PPM1A, CHEK2, CHEK1, LIN28B,
GCFC2, GINS1, ADI1, EXPH5, CS, CP, AP3B1, NFKBIA, VCX3B, PPP1CB, PPP1CC, PPP1CA, ZYX, HIF1AN, CREBRF, PPP1R16B, NUCB1, HSDL2, NUCB2, SOCS7, SRPRA, PPP2CA, VPS72, NGRN, ITPR2,
ITPR3, ITPR1, ERCC6L2, CDC50A, HIVEP1, HIVEP2, STARD3, HID1, RING1, SETX, PBRM1, DDX17, DDX11, DDX18, ARFIP1, TRIP10, TRIP12, COXFA4L3, HSBP1, GTF2E1, GTF2E2, MSH2, MSH6, PACSIN2, H2AC21,
H2AC20, ATF7IP, ERLEC1, PNPLA8, RNF144A, SFPQ, WBP11, RBMS1, COX8C, COX8A, LSG1, FASLG, BRMS1, RFXANK, TMEM115, SLC35A1, SLC35A2, ABCB10, FYTTD1, TNPO1, METTL1, METTL3, HCFC1, PDPK1, RPF1,
AP5M1, POP1, POP5, MYO18B, IL16, PRG1, NCAPD2, NCAPD3, ZNF350, SOAT2, SMC3, SMC2, SMC5, SMC6, STYX, LTF, ARL8B, ARL8A, HNF1B, HNF1A, DYNAP, PTK2B, PROM1, TXNRD2, TXNRD1,
UBE2E1, MCM3, DUSP18, COASY, AIM2, FAM107A, FIBP, POU2F2, POU2F3, POU2F1, TOR1AIP2, TOR1AIP1, RNF185, RNF187, ZBTB21, CLVS1, ZBTB25, MBIP, ATP6V1G1, LAMTOR4, LAMTOR5, LAMTOR1, LAMTOR2, LAMTOR3, STRN3,
SDR16C5, KDR, NDN, GPSM1, MLANA, CYCS, DDX3X, HSH2D, CBS, VPS33B, VPS33A, PICALM, ANAPC15, ANAPC16, ANAPC11, ANAPC10, MYC, MYB, ALOX5, SPC25, SPC24, RHNO1, HADH, KGD4, MRPS33,
TBC1D7, SNUPN, AMOT, LSM10, LSM11, GATA6, GATA4, GATA5, GATA2, GATA3, GATA1, CCND1, CCND2, RPS27L, INSIG2, TAF13, TAF12, TAF11, TAF10, TAF15, FH, NDUFV3, NDUFV1, TAF1C, TAF1A,
ABO, TEP1, PKHD1, CLOCK, FASTKD5, FASTKD2, FASTKD3, FASTKD1, SRP72, MAPK7, PAF1, AATF, MFSD8, CCHCR1, ABHD14B, KAT6B, KAT6A, MAGI2, CARM1, TNIK, MCUR1, SERPINA1, HIKESHI, CYC1, CYP39A1,
SCAMP5, SCAMP2, SCAMP1, L3MBTL1, ABRAXAS1, THBS2, AP1G1, AP1G2, HSP90AA1, SCP2, RAB37, RAB36, RAB35, RAB34, HJURP, RAB32, RAB31, RAB30, RAB38, DOK1, ODAD2, PDCD6IP, ACTL6A, ACTL6B, HSPA5,
HSPA9, HSPA8, CEP89, CEP83, CEP85, HNRNPDL, NTHL1, DAP3, TOP1, TMEM192, FOXC2, FOXC1, MIOS, SRPK1, SRPK2, RPN1, PES1, NOSTRIN, CYP4F2, TMEM43, NDC80, CYLC1, SEPHS1, DLST, SNAPIN,
VASN, PAPOLG, PAPOLA, WDR62, SKIC8, SLC25A2, SLC25A1, TONSL, SLC25A6, SLC25A5, SLC25A4, MED26, IFNGR2, CMIP, USP44, BLM, ZPR1, RPS7, RPS6, RPS3, RPS2, VDAC3, RPS9, RPSA, TAPBP,
ADRB1, MCM3AP, ATG5, SNRNP35, ACSL3, ACSL1, ACSL4, ACSL5, HR, TRIM37, AP1AR, NEDD4, DECR1, TMPRSS3, ABCC10, COMMD1, ZMYM2, ANO5, ANO7, HIP1R, GTF2B, CSGALNACT2, CSGALNACT1, ASH2L, UTF1,
CYP2C9, CYP2C8, APOBEC3H, APOBEC3G, APOBEC3A, APOBEC3C, APOBEC3B, NUP35, NUP37, SLC1A5, RSPH4A, MCUB, MIPEP, CCNL1, CCNL2, SSX2B, NOMO2, BAZ1A, MTFP1, SLC2A8, SLC2A4, SLC2A1, GTF2IRD1, GTF2IRD2, TBC1D30,
HUS1, CREBBP, TMEM126A, PDC, TAF9B, SF3B5, SF3B4, SF3B1, SF3B2, RLIM, MLX, ASPNAT, ADD2, PKD2L1, CWC27, CWC22, FMO2, FMO3, FMO1, FMO4, FMO5, RGP1, JADE3, JADE2, JADE1,
SHQ1, SRGN, LSM3, STX17, STX16, PAN2, DPP4, SUOX, IK, STK39, NOC3L, H2AB3, H2AB2, NDUFB11, NDUFB10, GOT2, BRAT1, DNAAF1, CEP164, ELOVL6, ELOVL7, ELOVL4, ELOVL5, ELOVL2, ELOVL3,
ELOVL1, HEYL, TECR, DUSP4, DUSP1, DUSP3, DUSP2, RBL2, ATP23, MTF2, UFL1, TMEM106B, CNP, RIC3, RIC1, SUMO3, KIFBP, ZNF224, HOXC11, HOXC10, HOXC13, HOXC12, PLN, RTTN, HTRA2,
SPIB, SPCS1, ACER2, ACER3, RAD18, ZG16, LDB2, ATP5MC1, PLEKHA8, SEC63, TPT1, MYH9, BAGE3, VGLL1, MARF1, SATB1, PIP5K1C, PIP5K1A, PHF12, PHF13, TIA1, UBN1, ALX1, ALX4, CYP21A2,
ZC3HAV1, CC2D1A, APLP2, BCCIP, ADPRS, CAPN7, CAPN3, SEPTIN12, POMGNT2, CLDN14, ZNF521, RNF144B, VPS16, PIM1, MAN1C1, GORAB, POLG2, FKBP5, FKBP3, FKBP8, GM2A, AK6, PANK2, GPX4, GPX7,
BRIX1, CNEP1R1, YAP1, NTS, FLAD1, KIF13A, HPS4, HPS6, HPS1, ROPN1B, NCKIPSD, HPSE, ARID1B, ARID1A, YIPF3, YIPF5, SUDS3, MRTFA, HAT1, PI4KB, RRS1, USP8, USP1, USP3, USP4,
USP6, USP7, TGIF2, TGIF1, ETFDH, GBP2, GBP1, APH1A, STAT4, STAT3, STAT2, STAT1, CEP162, SUCLG2, SUCLG1, HAO1, HAO2, ZNF74, LNPK, GIPC1, FZR1, NOM1, NFIB, SLC8B1, SELENOT,
NFIC, NFIA, SELENOK, CAVIN1, NFIX, SELP, TCOF1, UFSP2, CHST9, CHST1, CHST3, CHST7, ITGAV, CKS1B, RLF, CRTAP, CPEB1, PHOX2A, PHOX2B, CFD, SAGE1, AAGAB, MAGT1, ITGA2B, PHACTR1,
NR1D1, PTCH1, RAD9B, ERGIC1, CALM2, CALM3, CALM1, GSDMC, UPK1A, FBXL14, LYAR, MSMB, HLA-DQB2, FOXS1, MYDGF, GCNT4, GCNT3, LPCAT3, CCDC174, BBOF1, PDK1, PTPMT1, NPC2, KDM1B, SRD5A2,
SRD5A1, FHOD1, GJC1, PSMB9, PSMB8, PSMB7, TMEM163, TMEM168, FOXN3, COL14A1, SLC18A3, STRC, ZNF830, LRIF1, ZPBP, SLC17A6, SLC17A7, CHMP4A, CHMP4B, PPP3CA, PPP3CB, IFT88, ADRA2C, MTCH2, MTCH1,
SYT2, SYT3, TIAL1, MARCO, HSFX2, DRC1, MTARC1, MTARC2, SMPD4, IFT56, PATL2, PDSS2, PDSS1, FKBP14, FBXO17, FKBP1A, RMI2, EPB41L5, ACSS2, KIDINS220, WNT3, WNT1, WNT6, WNT4, PCNP,
PACRG, DNPH1, UFD1, SAFB, PPP1R26, ANKS1A, OPALIN, NDEL1, PCSK5, RPL13AP3, USE1, CCNA1, RSRC1, HLA-DMB, CASQ1, CASQ2, CDC42EP1, ABI1, TIMP1, ADCY5, XRCC1, OPN1MW, ZDHHC3, PLA2G2A, NUP188,
OSR1, NPEPL1, SERPINB3, FAM76B, SPATA13, CSTPP1, GPR142, HLA-B, HLA-A, DAGLB, HLA-G, HLA-F, RIPK1, ZNF415, GLIPR2, POU4F2, ACTN2, ACTN1, EZR, ARB2A, GSTZ1, NAPEPLD, KYAT1, MPC2, MPC1,
FOXF1, TMUB1, MMAA, MMAB, ALG8, PDXK, ALG1, ALG6, ALG5, RNGTT, IQCN, ADAP2, AZIN1, NOTCH1, LGMN, EHMT2, MARK2, EFCAB13, WDR13, APEH, NKX6-1, KCTD10, TUBA1C, TUBA1A, NPLOC4,
GPC2, GPC3, GPC4, GPC5, GPC6, ALDH3A1, PSMD14, PSMD11, PSMD13, PSMD12, NMI, MOB2, CALU, RIBC2, RFC2, TRIM5, PPA2, RMND1, LRAT, DCXR, NLE1, DCN, DCT, ARCN1, HSPA4L,
EIF4EBP1, INTS11, RILPL1, RILPL2, C16orf46, LSM4, COL27A1, LSM5, DEFA1B, BCL2L10, HSD11B1, COX7A2L, RYK, LHX3, YBX2, CDIPT, NCOA1, NCOA4, ZNF496, HAND2, NCR1, IPMK, OSTM1, FANCI, HNRNPA0,
MTX2, LIAS, TPI1, CTSV, PDPR, TMEM94, PDP1, PDP2, UBA5, UBA3, PWP2, GLUL, NT5C1B, SDS, IP6K1, ACOT13, KATNBL1, PRSS37, NR5A2, NR6A1, TPTE2, CRKL, UBAC1, FXR1, RHBDD2,
RHBDD1, CHCHD2, RPL7A, HNMT, SI, DEFA6, DEFA5, DEFA4, DEFA3, DEFA1, SYNPO2, PROS1, CRADD, TNKS2, HS6ST1, HS6ST2, TCERG1, CNBP, INTS12, INTS10, TXN2, YWHAQ, YWHAH, YWHAB, YWHAG,
YWHAE, CHST11, CHST10, CHST13, CHST15, CHST14, DNAAF11, PLD2, SCO1, RRP9, DOCK1, GRIA4, BCORL1, RUSC1, PPIH, PPIG, PIP, ANKRD54, AMN, RASL11A, RBM20, RBM28, EPHA6, EPHA4, COL9A2,
COL9A3, COL9A1, RRM2, RRM1, TSR1, TH, SRSF12, SLC17A8, PIDD1, CRYBA1, RIPPLY1, RIPPLY2, DCTN4, RPS4Y1, TRAK2, ITGB5, USP36, FGG, FGA, FGB, EXT2, EXT1, LY96, RNASEH2B, SNCAIP,
SPANXA1, SPANXA2, RAD54L, ABCB8, SPEF1, ZNF274, HERC6, PLEKHF1, FANK1, EBPL, HLA-DQA2, MSR1, TBX2, MAPKAPK3, SAMD9, CCDC106, HSFX1, KDM2A, PPHLN1, TRAPPC4, WASH4P, PSMG2, UBTF, CDCA2, CDCA5,
MUC7, MUC4, SPRED1, SPRED2, ASTL, RELB, CRISPLD2, KLK3, ZNF593, IGF2, IGF1, ZNF335, THYN1, NTF4, UGDH, NCAPH2, CXADR, DYNLL2, DNASE1L1, INF2, PTDSS1, PTDSS2, MLIP, CHCHD10, SFRP4,
PRDM9, COL1A2, AADAT, WBP2, COL6A2, LRRK1, MRPL10, MRPL15, SNCB, DNPEP, DDX25, DDX24, POLN, TACO1, BMS1, MRI1, DSP, DSE, AUH, ZNF85, CAPZA3, SCARF1, IMMP2L, NFATC1, RPL37A,
CYP26B1, SRRT, PCDH15, ALKBH2, COL17A1, TSBP1, CDKN2AIP, CHSY3, CHSY1, TRMU, CHERP, HELQ, CHI3L1, CLSPN, TEKT3, TEKT5, TEKT4, SEC14L1, KRT6A, LTA4H, ZDHHC22, BPY2B, BPY2C, AKR1B1, ZNF143,
ZNF146, SOD3, RANGAP1, NIT1, GPKOW, NANOG, MAPK6, MAPK4, MAPK8, MAPK9, CUZD1, THNSL1, STAT5B, STAT5A, ZC3HC1, FOXRED1, PRIM1, PRIM2, MUC19, MUC17, MUC16, MUC15, MUC13, MUC12, SYAP1,
CCDC181, NEDD8, AGXT2, WNT7A, WNT7B, CSRNP1, CSRNP3, BUB3, TMEM135, MUCL1, HCLS1, KRI1, PHF7, C2CD4B, NSD3, RPS26, RPS24, RPS23, PREB, TMBIM6, GLG1, ENTPD5, ODF1, KIF3A, FAM209B,
FAM209A, EMP2, TMSB4X, APBB2, WDR3, MAGEE1, ACOD1, HSD17B1, HSD17B2, HSD17B3, HSD17B7, PEBP1, SLC29A2, DDI2, MRAP, GNL3L, RFC5, RFC4, STRCP1, MRPS11, PFKP, APOC2, APOC3, APOC1, POU6F2,
ZFPM2, PGK2, AFAP1L1, PCMT1, SLAIN2, ARG1, C16orf78, TMEM50B, TMEM50A, ARPP19, BAIAP2L1, FASN, SLC11A1, H4C7, CTBP1, CTBP2, GTF3C6, GARS1, SC5D, MIDEAS, FAM20C, CHID1, ABTB1, ABTB2, CIPC,
BUD13, F2RL1, OTUB2, POLR3K, DNMT1, HSPG2, SLC6A17, HMGCS1, DEFB4A, HPX, OAZ3, DVL2, EEF1D, ADAM8, RPL9, RPL6, RPL4, SCD, WASH6P, ACO2, SLC32A1, ZNF622, RPL7, IGFALS, PDXDC1,
CAMK2D, CAMK2G, CAMK2A, CAMK2B, ZSCAN10, JAK1, PTF1A, PRKD3, KLF5, VPS29, RARS1, PCYT2, NMT2, PTGES2, MCM8, CCAR1, TIGD6, ZFPM1, OXSM, NOP14, SUPT16H, IER3IP1, NUP210, EME1, NOP53,
HBP1, ZNF786, ZNF789, RPP40, NOX1, PGS1, MTRF1, MTFR1, MTFR2, CNKSR2, PF4, TADA2B, NR2C2AP, ABT1, AARSD1, EVA1A, PALM, HHATL, NTAQ1, UHRF2, MAT2B, GOLM2, AQP6, AQP2, GUCY1B1,
POM121, SPANXD, FTH1, COL21A1, KCNS3, GLRX5, GRK1, KLHL7, KLHL8, MAMDC2, TCTN2, TCTN1, FATE1, IRAG2, DDB2, SYNE4, UBQLN1, TNR, HCRT, SV2A, SV2C, SV2B, EHF, HSD17B12, ZNRF1,
PRKCSH, RAD51AP1, MT2A, PSMD8, PSMD5, PSMD4, PSMD7, PSMD6, PSMD1, PSMD3, PSMD2, DHDDS, SPIRE1, SPIRE2, SPATA31H1, YEATS2, TUBB, CSTA, CMC4, SRCAP, TOMM40, TM7SF2, ATP2C2, CERS6, CERS4,
CERS5, CERS2, CERS3, CERS1, EXTL2, EXTL3, CTLA4, AP4B1, MAN2A2, MAN2A1, SYN1, NLRC5, COL18A1, PREX1, NOL4L, STON2, RGS14, RGS12, RGS10, RGS19, UTP3, SPACDR, RNF111, ZC3H18, GRIN1,
B2M, PSAP, NOP2, TIPRL, CCN3, SMAD9, GOLPH3L, MUS81, F10, RAD21L1, CUEDC2, CNPY3, RFX3, KERA, ZNF3, AP2A2, NSUN5, BRDT, DMD, ZSCAN4, SUPT20H, ATOSB, HILPDA, OLR1, SRRM4,
ARHGAP28, EFHC1, PRKACB, SPG7, SCAF11, SEMG1, SEMG2, GTF2F2, TOB2, CTNNBIP1, FNDC8, FNDC4, FNDC5, FNDC1, H1-7, LLGL1, GAL3ST1, CGRRF1, HLTF, KRT2, KRT1, KRT7, KRT5, KRT4, KRT9,
KRT8, DACT1, INSR, SPTBN1, REC8, CHMP2B, ZNF367, H2AZ2, NCAPG2, HS3ST3A1, UBE2D2, UBE2D3, UBE2D1, APOD, APOE, APOB, APOO, CCDC51, WASHC3, NUFIP2, NUFIP1, FBXO32, MBOAT2, MBOAT7, MBOAT4
